Organism: Bos taurus
Source: Gene Ontology annotations
Aspect: biological process
Evidence codes: IEA electronic annotation

Genes annotated directly (2):
- LRRK2 (leucine rich repeat kinase 2): involved in, IEA
- SIX3 (SIX homeobox 3): involved in, IEA

Further genes annotated to more specific terms (6):
CTNNB1, DCT, KDM1A, PTN, SMARCD3, ZNF335

GO term: regulation of neuroblast proliferation
Any process that modulates the frequency, rate or extent of neuroblast proliferation.
Identifier: GO:1902692
Parent terms: is a regulation of neural precursor cell proliferation
Regulates: regulates neuroblast proliferation
Child terms with annotated genes: positive regulation of neuroblast proliferation (5); negative regulation of neuroblast proliferation (1)
